Organism: Homo sapiens
Source: Harmonizome dataset GeneRIF Biological Term Annotations
Set type: biological term
Association: gene-biological term associations from literature-supported statements describing functions of genes
Measurement: association by literature curation

Genes (23):
- GSTM2 (glutathione S-transferase mu 2)
- GSTM1 (glutathione S-transferase mu 1)
- VHL (von Hippel-Lindau tumor suppressor)
- TRB (T cell receptor beta locus)
- F2RL2 (coagulation factor II thrombin receptor like 2)
- GRIN2B (glutamate ionotropic receptor NMDA type subunit 2B)
- TNFRSF13B (TNF receptor superfamily member 13B)
- GPR34 (G protein-coupled receptor 34)
- MAPK7 (mitogen-activated protein kinase 7)
- TPD52 (tumor protein D52)
- VPS54 (VPS54 subunit of GARP complex)
- SOX1 (SRY-box transcription factor 1)
- MUC5B (mucin 5B, oligomeric mucus/gel-forming)
- UBE2V2 (ubiquitin conjugating enzyme E2 V2)
- ANXA4 (annexin A4)
- MUC1 (mucin 1, cell surface associated)
- VPS53 (VPS53 subunit of GARP complex)
- MYD88 (MYD88 innate immune signal transduction adaptor)
- SLC12A1 (solute carrier family 12 member 1)
- PARP1 (poly(ADP-ribose) polymerase 1)
- VPS52 (VPS52 subunit of GARP complex)
- AICDA (activation induced cytidine deaminase)
- SMUG1 (single-strand-selective monofunctional uracil-DNA glycosylase 1)

Gene list: diversification
